chromatin disassembly (GO:0031498)
Saccharomyces cerevisiae, YeastEnrichr library GO Biological Process 2018

Set type: genes annotated to a Gene Ontology biological process

Genes (20):
RSC58 ARP7 NAP1 RSC6 RSC8 RTT102 NPL6 RSC9 RSC1 SFH1 RSC4 SNF5 HTL1 RSC3 LDB7 RSC2 ARP9 ASF1 STH1 RSC30
